Organism: Schizosaccharomyces pombe
Source: PomBase single-locus phenotype annotations

Genes whose perturbation gives this phenotype (1):
- aca1: aca1+ (wild_type, Overexpression, cell growth assay) PMID:12761200

Phenotype: resistance to L-azetidine-2-carboxylic acid
An increased chemical resistance phenotype observed in the vegetative growth phase of the life cycle in which cells grow in the presence of a higher concentration of L-azetidine-2-carboxylic acid than normal.
Identifier: FYPO:0000066
Synonyms: resistance to (S)-azetidine-2-carboxylic acid; resistance to L-azetidine-2-carboxylic acid during vegetative growth; resistant to L-azetidine-2-carboxylic acid
Parent terms: is a increased resistance to chemical during vegetative growth
